Organism: Rattus norvegicus
Source: Rat Genome Database disease ontology annotations
Evidence codes: ISO sequence orthology

Genes annotated directly (1):
- Wsb2 (WD repeat and SOCS box-containing 2): ISO from ClinVar; ISO from OMIM

Disease: Luo-Agrawal neurodevelopmental syndrome
A syndrome characterized by neurodevelopmental delay, hypotonia, dysmorphic features, and growth restriction with or without structural brain abnormalities that has material basis in homozygous mutation in the WSB2 gene on chromosome 12q24.
Identifier: DOID:0070700
Synonyms: WSB2-RELATED DISORDER
Parent terms: is a autosomal recessive disease; is a syndrome
